# reductive iron assimilation (GO:0033215)

Organism: Homo sapiens
Source: miEAA, GO Annotations indirect mature

microRNAs (42):
- hsa-miR-610
- hsa-miR-4652-5p
- hsa-miR-8063
- hsa-miR-4698
- hsa-miR-519d-3p
- hsa-miR-26b-5p
- hsa-miR-1247-5p
- hsa-miR-20b-5p
- hsa-miR-589-5p
- hsa-miR-8052
- hsa-miR-4667-5p
- hsa-miR-4700-5p
- hsa-miR-6729-3p
- hsa-miR-20a-5p
- hsa-miR-17-5p
- hsa-miR-6810-5p
- hsa-miR-138-1-3p
- hsa-miR-556-5p
- hsa-miR-616-5p
- hsa-miR-124-3p
- hsa-miR-3191-3p
- hsa-miR-21-5p
- hsa-miR-106b-5p
- hsa-miR-5583-3p
- hsa-miR-373-5p
- hsa-miR-8089
- hsa-miR-371b-5p
- hsa-miR-93-5p
- hsa-miR-146a-5p
- hsa-miR-4740-5p
- hsa-miR-146b-5p
- hsa-miR-7153-5p
- hsa-miR-4251
- hsa-miR-4517
- hsa-miR-3199
- hsa-miR-92a-3p
- hsa-miR-301a-3p
- hsa-miR-3144-5p
- hsa-miR-1231
- hsa-miR-637
- hsa-miR-186-3p
- hsa-miR-7155-5p
